# phosphoglycerate mutase activity

Organism: Candida albicans SC5314
Source: Gene Ontology annotations
Aspect: molecular function
Evidence codes: IBA biological aspect of ancestor; IDA direct assay; NAS non-traceable author statement

Catalysis of the reaction: (2R)-2-phosphoglycerate = (2R)-3-phosphoglycerate.

Genes annotated directly (2):
- GPM1 (phosphoglycerate mutase): enables, NAS PMID:15378749; IDA PMID:37316743; IBA
- GPM2 (Gpm2p): enables, IBA

Identifier: GO:0004619
Synonyms: PGM
Parent terms: is a intramolecular phosphotransferase activity
